# Retinoic Acid

Organism: Homo sapiens
Source: Enrichr library Metabolomics Workbench Metabolites 2022
Set type: enzymes and proteins linked to a metabolite
Resource: https://www.metabolomicsworkbench.org/

Genes (38):
- UGT1A8 (UDP glucuronosyltransferase family 1 member A8)
- UGT2A1 (UDP glucuronosyltransferase family 2 member A1 complex locus)
- UGT2B4 (UDP glucuronosyltransferase family 2 member B4)
- CYP1A1 (cytochrome P450 family 1 subfamily A member 1)
- UGT2B10 (UDP glucuronosyltransferase family 2 member B10)
- CYP3A7-CYP3A51P (CYP3A7-CYP3A51P readthrough)
- UGT2B15 (UDP glucuronosyltransferase family 2 member B15)
- UGT1A4 (UDP glucuronosyltransferase family 1 member A4)
- UGT2B11 (UDP glucuronosyltransferase family 2 member B11)
- UGT2A2 (UDP glucuronosyltransferase family 2 member A2)
- ALDH1A2 (aldehyde dehydrogenase 1 family member A2)
- CYP2C8 (cytochrome P450 family 2 subfamily C member 8)
- CYP2A7 (cytochrome P450 family 2 subfamily A member 7)
- AOX1 (aldehyde oxidase 1)
- UGT2B28 (UDP glucuronosyltransferase family 2 member B28)
- CYP26C1 (cytochrome P450 family 26 subfamily C member 1)
- UGT1A10 (UDP glucuronosyltransferase family 1 member A10)
- CYP26A1 (cytochrome P450 family 26 subfamily A member 1)
- CYP3A7 (cytochrome P450 family 3 subfamily A member 7)
- CYP1A2 (cytochrome P450 family 1 subfamily A member 2)
- UGT2B7 (UDP glucuronosyltransferase family 2 member B7)
- UGT1A7 (UDP glucuronosyltransferase family 1 member A7)
- CYP26B1 (cytochrome P450 family 26 subfamily B member 1)
- CYP3A4 (cytochrome P450 family 3 subfamily A member 4)
- ALDH1A3 (aldehyde dehydrogenase 1 family member A3)
- CYP2B6 (cytochrome P450 family 2 subfamily B member 6)
- UGT1A9 (UDP glucuronosyltransferase family 1 member A9)
- UGT1A6 (UDP glucuronosyltransferase family 1 member A6)
- UGT1A1 (UDP glucuronosyltransferase family 1 member A1)
- CYP2A6 (cytochrome P450 family 2 subfamily A member 6)
- CYP2S1 (cytochrome P450 family 2 subfamily S member 1)
- CYP2C9 (cytochrome P450 family 2 subfamily C member 9)
- CYP2C18 (cytochrome P450 family 2 subfamily C member 18)
- UGT1A5 (UDP glucuronosyltransferase family 1 member A5)
- UGT2B17 (UDP glucuronosyltransferase family 2 member B17)
- CYP3A5 (cytochrome P450 family 3 subfamily A member 5)
- CYP2W1 (cytochrome P450 family 2 subfamily W member 1)
- UGT1A3 (UDP glucuronosyltransferase family 1 member A3)
